Organism: Macaca mulatta
Source: Gene Ontology annotations
Aspect: biological process
Evidence codes: IEA electronic annotation

Genes annotated directly: involved in, IEA (7):
SLIT3, ACVR1, HEYL, ZFPM1, TGFBR2, NOTCH1, TGFB2

Further genes annotated to more specific terms (9):
ADAMTS19, BMPR1A, BMPR2, DCHS1, EFNA1, GATA4, HEY2, SMAD6, SOX4

GO term: atrioventricular valve morphogenesis
The process in which the structure of the atrioventricular valve is generated and organized.
Identifier: GO:0003181
Synonyms: AV valve morphogenesis
Parent terms: is a heart valve morphogenesis; part of atrioventricular valve development
Child terms with annotated genes: mitral valve morphogenesis (10); tricuspid valve morphogenesis (6); atrioventricular valve formation (4)
